# Cancer stem cell, Undefined, Non-small Cell Lung Cancer

Organism: Homo sapiens
Source: CellMarker 2.0
Tissue: Undefined
Condition: Non-small Cell Lung Cancer

Marker genes (3):
- PROM1 (prominin 1): reported as CD133; experiment (PMID 21293543); review (PMID 21125672)
- CD44 (CD44 molecule (IN blood group)): experiment (PMID 21124918)
- Nestin: experiment (PMID 21293543)

Papers: Non-small cell lung cancer cells expressing CD44 are enriched for stem cell-like properties. PloS one 2010 (PMID 21124918) | Cancer stem cells: problems for therapy?. The Journal of pathology 2010 (PMID 21125672) | Identification of CD133+/nestin+ putative cancer stem cells in non-small cell lung cancer. Biomedical papers of the Medical Faculty of the University Palacky, Olomouc, 2011 (PMID 21293543)
